Organism: Homo sapiens
Source: GenCC gene-disease validity submissions

Genes (2):
- CMTR2 (cap methyltransferase 2): limited (autosomal dominant, Ambry Genetics)
- RB1 (RB transcriptional corepressor 1): moderate (autosomal dominant, Ambry Genetics)

Disease: melanoma
Identifier: MONDO:0005105
